protein targeting to ER (GO:0045047)
Drosophila melanogaster, FlyEnrichr library GO Biological Process 2018

Set type: genes annotated to a Gene Ontology biological process

Genes (10):
- Spase22-23 (Spase 22/23-subunit)
- Srp14 (Signal recognition particle 14)
- Sec63 (Secretory 63)
- Pmm2 (Phosphomannomutase type 2)
- Gtp-bp
- Spase25 (Spase 25-subunit)
- Sgt (small glutamine-rich tetratricopeptide containing protein)
- Sec61alpha (Sec61 alpha subunit)
- CG1598 (uncharacterized protein)
- Spase12 (Spase 12-subunit)
